telencephalon cell migration
Macaca mulatta, Gene Ontology annotations

The orderly movement of a cell from one site to another at least one of which is located in the telencephalon.

Identifier: GO:0022029
Parent terms: is a forebrain cell migration; part of telencephalon development
Child terms with annotated genes: cerebral cortex cell migration (17); substrate-independent telencephalic tangential migration (1); tangential migration from the subventricular zone to the olfactory bulb (4); telencephalon glial cell migration (10)
Aspect: biological process
Evidence codes: IEA electronic annotation

Genes annotated directly (2):
- FOXB1 (forkhead box B1): involved in, IEA
- SLIT2 (slit guidance ligand 2): involved in, IEA

Further genes annotated to more specific terms (19):
SUN1, HTR6, ADGRG1, SUN2, ROBO1, EFHC1, RELN, ADAT2, CDK5R1, ZMIZ1, RTN4, LRRK2, SRGAP2, OGDH, NDEL1, DIXDC1, ARL13B, LAMB1, DAB2IP
